Compound: METHYLEUGENOL
Species: Homo sapiens
Database: DSigDB
Evidence: PubChem bioassay activity

Targets (3):
- ESR1 (estrogen receptor 1): Potency 61.7528 uM
- NFE2L2 (NFE2 like bZIP transcription factor 2): Potency 33.4915 uM
- SENP8 (SUMO peptidase family member, NEDD8 specific)
